# negative regulation of B cell apoptotic process

Organism: Sus scrofa
Source: Gene Ontology annotations
Aspect: biological process
Evidence codes: IEA electronic annotation; ISS sequence or structural similarity

Any process that stops, prevents, or reduces the frequency, rate, or extent of B cell apoptotic process.

Genes annotated directly (2):
- AURKB (aurora kinase B): involved in, ISS
- IRS2 (insulin receptor substrate 2): involved in, IEA

Further genes annotated to more specific terms (2):
- CD74 (CD74 molecule)
- MIF (macrophage migration inhibitory factor)

Identifier: GO:0002903
Synonyms: down regulation of B cell apoptosis; down-regulation of B cell apoptosis; downregulation of B cell apoptosis
Parent terms: is a regulation of B cell apoptotic process; is a negative regulation of lymphocyte apoptotic process
Regulates: negatively regulates B cell apoptotic process
Child terms with annotated genes: negative regulation of mature B cell apoptotic process (2)
